Disease: Birk-Barel syndrome
Species: Caenorhabditis elegans
Database: Alliance of Genome Resources disease annotations
Description: A syndrome that is characterized by intellectual disability, hypotonia, hyperactivity and facies, has material basis in heterozygous mutation in the KCNK9 gene on chromosome 8q24.
Identifier: DOID:0050675
Synonyms: BIBARS; Birk-Barel intellectual disability dysmorphism syndrome; Birk-Barel mental retardation dysmorphism syndrome; KCNK9-RELATED CONDITION; mental retardation with hypotonia and facial dysmorphism
Parent terms: is a autosomal dominant disease; is a intellectual disability; is a syndrome; is a Muscle Hypotonia; is a Craniofacial Abnormalities
Evidence codes: IEA electronic annotation

Associated genes (2):
- sup-9 (Two pore potassium channel protein sup-9): implicated via orthology, IEA based on KCNK9 (Hsa)
- twk-20 (Two pore potassium channel protein sup-9): implicated via orthology, IEA based on KCNK9 (Hsa)
